Organism: Homo sapiens
Source: Human Phenotype Ontology gene annotations

Genes with this phenotype in their diseases (14):
- ADGRV1 (adhesion G protein-coupled receptor V1): Usher syndrome type 2 (ORPHA:231178, very frequent)
- CHD7 (chromodomain helicase DNA binding protein 7): CHARGE syndrome (ORPHA:138, very frequent)
- EYA1 (EYA transcriptional coactivator and phosphatase 1): Branchiootic syndrome (ORPHA:52429, frequent); BOR syndrome (ORPHA:107, very frequent)
- FOXI1 (forkhead box I1): Pendred syndrome (ORPHA:705, very frequent)
- KCNJ10 (potassium inwardly rectifying channel subfamily J member 10): Pendred syndrome (ORPHA:705, very frequent)
- MYO7A (myosin VIIA): Usher syndrome type 2 (ORPHA:231178, very frequent)
- PDZD7 (PDZ domain containing 7): Usher syndrome type 2 (ORPHA:231178, very frequent)
- SEMA3E (semaphorin 3E): CHARGE syndrome (ORPHA:138, very frequent)
- SIX1 (SIX homeobox 1): Branchiootic syndrome (ORPHA:52429, frequent); BOR syndrome (ORPHA:107, very frequent)
- SIX5 (SIX homeobox 5): BOR syndrome (ORPHA:107, very frequent)
- SLC26A4 (solute carrier family 26 member 4): Pendred syndrome (ORPHA:705, very frequent)
- TP63 (tumor protein p63): EEC syndrome (ORPHA:1896, occasional)
- USH2A (usherin): Usher syndrome type 2 (ORPHA:231178, very frequent)
- WHRN (whirlin): Usher syndrome type 2 (ORPHA:231178, very frequent)

Further genes annotated to more specific terms (80):
- PCDH15 (protocadherin related 15)
- CLRN1 (clarin 1)
- HAAO (3-hydroxyanthranilate 3,4-dioxygenase)
- SETBP1 (SET binding protein 1)
- ARSG (arylsulfatase G)
- SMARCB1 (SWI/SNF related BAF chromatin remodeling complex subunit B1)
- NDP (norrin cystine knot growth factor NDP)
- CCM2 (CCM2 scaffold protein)
- PRRX1 (paired related homeobox 1)
- EBF3 (EBF transcription factor 3)
- ATP6V1B1 (ATPase H+ transporting V1 subunit B1)
- DOT1L (DOT1 like histone lysine methyltransferase)
- FGFR3 (fibroblast growth factor receptor 3)
- SOX10 (SRY-box transcription factor 10)
- SOS2 (SOS Ras/Rho guanine nucleotide exchange factor 2)
- ORC1 (origin recognition complex subunit 1)
- TCOF1 (treacle ribosome biogenesis factor 1)
- HARS1 (histidyl-tRNA synthetase 1)
- LZTR1 (leucine zipper like post translational regulator 1)
- POLR1B (RNA polymerase I subunit B)
- AHDC1 (AT-hook DNA binding motif containing 1)
- MRAS (muscle RAS oncogene homolog)
- KDM6A (lysine demethylase 6A)
- RIT1 (Ras like without CAAX 1)
- USH1C (USH1 protein network component harmonin)
- KRIT1 (KRIT1 ankyrin repeat containing)
- DHRSX (dehydrogenase/reductase X-linked)
- MAP3K7 (mitogen-activated protein kinase kinase kinase 7)
- CBL (Cbl proto-oncogene)
- RAF1 (Raf-1 proto-oncogene, serine/threonine kinase)
- POLR1D (RNA polymerase I and III subunit D)
- PEX6 (peroxisomal biogenesis factor 6)
- VHL (von Hippel-Lindau tumor suppressor)
- BRAF (B-Raf proto-oncogene, serine/threonine kinase)
- SRCAP (Snf2 related CREBBP activator protein)
- FOXP2 (forkhead box P2)
- SOS1 (SOS Ras/Rac guanine nucleotide exchange factor 1)
- NRAS (NRAS proto-oncogene, GTPase)
- PDCD10 (programmed cell death 10)
- ZSCAN10 (zinc finger and SCAN domain containing 10)
- SPRED2 (sprouty related EVH1 domain containing 2)
- AIFM1 (apoptosis inducing factor mitochondria associated 1)
- KARS1 (lysyl-tRNA synthetase 1)
- MT-TS2 (mitochondrially encoded tRNA serine 2 (AGU/C))
- USP48 (ubiquitin specific peptidase 48)
- FGF3 (fibroblast growth factor 3)
- CEP78 (centrosomal protein 78)
- KMT2D (lysine methyltransferase 2D)
- CCND1 (cyclin D1)
- PI4KB (phosphatidylinositol 4-kinase beta)
- DDX11 (DEAD/H-box helicase 11)
- TWIST1 (twist family bHLH transcription factor 1)
- OTX2 (orthodenticle homeobox 2)
- CHN1 (chimerin 1)
- POU3F4 (POU class 3 homeobox 4)
- MAFB (MAF bZIP transcription factor B)
- KRAS (KRas proto-oncogene, GTPase)
- RASA2 (RAS p21 protein activator 2)
- TIMM8A
- PTPN11 (protein tyrosine phosphatase non-receptor type 11)
- GREB1L (GREB1 like retinoic acid receptor coactivator)
- ANKH (ANKH inorganic pyrophosphate transport regulator)
- COQ6 (coenzyme Q6, monooxygenase)
- COL4A6 (collagen type IV alpha 6 chain)
- ESPN (espin)
- ESRP1 (epithelial splicing regulatory protein 1)
- POLR1C (RNA polymerase I and III subunit C)
- RRAS (RAS related)
- NEUROG1 (neurogenin 1)
- CDH23 (cadherin related 23)
- SPRED1 (sprouty related EVH1 domain containing 1)
- RRAS2 (RAS related 2)
- AKT1 (AKT serine/threonine kinase 1)
- HRAS (HRas proto-oncogene, GTPase)
- SALL4 (spalt like transcription factor 4)
- FGFR2 (fibroblast growth factor receptor 2)
- NF2 (NF2, moesin-ezrin-radixin like (MERLIN) tumor suppressor)
- PIK3CA (phosphatidylinositol-4,5-bisphosphate 3-kinase catalytic subunit alpha)
- USH1G (USH1 protein network component sans)
- COCH (cochlin)

Phenotype: Abnormality of the inner ear
An abnormality of the inner ear.
Identifier: HP:0000359
Synonyms: Inner ear abnormality
Parent terms: is a Abnormal ear morphology
Child terms with annotated genes: Abnormal inner ear morphology (78); Neoplasm of the inner ear (13)
